Organism: Homo sapiens
Source: miEAA, GO Annotations indirect mature

microRNAs (10):
- hsa-miR-224-5p
- hsa-miR-24-3p
- hsa-miR-29a-3p
- hsa-miR-29b-3p
- hsa-miR-29c-3p
- hsa-miR-30b-5p
- hsa-miR-34a-5p
- hsa-miR-34c-5p
- hsa-miR-767-5p
- hsa-miR-9-5p

microRNA set: metanephric glomerular mesangial cell proliferation involved in metanephros development (GO:0072262)
